armadillo
Homo sapiens, Harmonizome dataset GeneRIF Biological Term Annotations

Set type: biological term
Association: gene-biological term associations from literature-supported statements describing functions of genes
Measurement: association by literature curation

Genes (20):
SRSF1, PKP4, CTNNB1, DSP, CTNNBL1, PRKCA, NUP50, KPNA1, LRRK2, APC, ARMCX1, CTNNBIP1, ARVCF, HNRNPH2, CDH1, USO1, DDX5, TJP1, ARMC8, NR5A2
